Ovarian Neoplasms
Homo sapiens, Comparative Toxicogenomics Database

Identifier: MESH:D010051

Marker or mechanism genes (114):
- FGF1 (fibroblast growth factor 1): PMID 25174399
- PSMA3-AS1 (PSMA3 antisense RNA 1): PMID 34520102
- TP63 (tumor protein p63): PMID 21266360
- PRTFDC1 (phosphoribosyl transferase domain containing 1): PMID 17303177
- GALNT3 (polypeptide N-acetylgalactosaminyltransferase 3): PMID 34520102
- MACIR (macrophage immunometabolism regulator): PMID 30705370
- CYP1B1 (cytochrome P450 family 1 subfamily B member 1): PMID 17372243
- IL6 (interleukin 6): PMID 19401270
- KRAS (KRas proto-oncogene, GTPase): PMID 21372221
- BNC2 (basonuclin zinc finger protein 2): PMID 20852632
- CCNE1 (cyclin E1): PMID 21397856
- SKP2 (S-phase kinase associated protein 2): PMID 19636294
- YAP1 (Yes1 associated transcriptional regulator): PMID 20947521
- BABAM1 (BRISC and BRCA1 A complex member 1): PMID 20852633
- LRRC59 (leucine rich repeat containing 59): PMID 30705370
- PPP1CC (protein phosphatase 1 catalytic subunit gamma): PMID 21397856
- DYRK1B (dual specificity tyrosine phosphorylation regulated kinase 1B): PMID 20857490
- STAT3 (signal transducer and activator of transcription 3): PMID 21909139
- SLC2A1 (solute carrier family 2 member 1): PMID 20138251
- MAPK1 (mitogen-activated protein kinase 1): PMID 16211241
- C19orf12 (chromosome 19 open reading frame 12): PMID 21397856
- URI1 (URI1 prefoldin like chaperone): PMID 21397856
- ALOX12B (arachidonate 12-lipoxygenase, 12R type): PMID 30258081
- CCNH (cyclin H): PMID 30705370
- ATP7B (ATPase copper transporting beta): PMID 12216079
- PIK3CA (phosphatidylinositol-4,5-bisphosphate 3-kinase catalytic subunit alpha): OMIM 167000
- ATG7 (autophagy related 7): PMID 28408137
- CAMKK2 (calcium/calmodulin dependent protein kinase kinase 2): PMID 28634229
- EGFR (epidermal growth factor receptor): PMID 16211241, 21909139
- ARL11 (ARF like GTPase 11): PMID 17079447
- HOXD9 (homeobox D9): PMID 26075790
- SPDEF (SAM pointed domain containing ETS transcription factor): PMID 18567002
- SPARC (secreted protein acidic and cysteine rich): PMID 19177197
- TIPARP (TCDD inducible poly(ADP-ribose) polymerase): PMID 20852632
- CXCL8 (C-X-C motif chemokine ligand 8): PMID 19401270, 21742513
- NR5A1 (nuclear receptor subfamily 5 group A member 1): PMID 23291911
- TUBB3 (tubulin beta 3 class III): PMID 18497984
- GPR150 (G protein-coupled receptor 150): PMID 17303177
- TRMT11 (tRNA methyltransferase 11): PMID 30705370
- CCND2 (cyclin D2): PMID 17270028
- TRIM16 (tripartite motif containing 16): PMID 35442568
- SMARCA4 (SWI/SNF related BAF chromatin remodeling complex subunit ATPase 4): PMID 24658001, 24658002, 24658004, 26343384
- EPCAM (epithelial cell adhesion molecule): PMID 20870202
- SOD1 (superoxide dismutase 1): PMID 16179351
- PTEN (phosphatase and tensin homolog): PMID 21372221
- TLR4 (toll like receptor 4): PMID 21616060
- TERT (telomerase reverse transcriptase): PMID 23535731
- ATG5 (autophagy related 5): PMID 28408137
- AQP3 (aquaporin 3 (Gill blood group)): PMID 18214481
- IL11RA (interleukin 11 receptor subunit alpha): PMID 11161848
- ZEB1 (zinc finger E-box binding homeobox 1): PMID 18622689
- SELENBP1 (selenium binding protein 1): PMID 16380993, 18272210
- PLEKHF1 (pleckstrin homology and FYVE domain containing 1): PMID 21397856
- HOXD1 (homeobox D1): PMID 20852632
- SRSF10 (serine and arginine rich splicing factor 10): PMID 21072693
- BAP1 (BRCA1 associated deubiquitinase 1): PMID 25231345
- ALOX5 (arachidonate 5-lipoxygenase): PMID 30258081
- SKAP1 (src kinase associated phosphoprotein 1): PMID 20852632
- HDAC6 (histone deacetylase 6): PMID 19010849
- TOP1 (DNA topoisomerase I): PMID 26207989
- MLH1 (mutL homolog 1): PMID 19032668
- BIRC5 (baculoviral IAP repeat containing 5): PMID 15970709, 16202317, 16211241, 18567002
- SLC22A10 (solute carrier family 22 member 10 (gene/pseudogene)): PMID 30705370
- KLK10 (kallikrein related peptidase 10): PMID 20686372
- CD274 (CD274 molecule): PMID 17360651
- KANSL1 (KAT8 regulatory NSL complex subunit 1): PMID 31043753
- MYC (MYC proto-oncogene, bHLH transcription factor): PMID 20852632, 34510316
- GRIK2 (glutamate ionotropic receptor kainate type subunit 2): PMID 30705370
- POP4 (POP4 ribonuclease P/MRP subunit): PMID 21397856
- CTNNB1 (catenin beta 1): PMID 22000491
- BRCA1 (BRCA1 DNA repair associated): PMID 10788334, 15894690, 17688236, 7795652, 7894491
- MTOR (mechanistic target of rapamycin kinase): PMID 20138251, 30705370
- WDR77 (WD repeat domain 77): PMID 22022581
- BRIP1 (BRCA1 interacting DNA helicase 1): PMID 21964575
- CHMP4C (charged multivesicular body protein 4C): PMID 23535730, 31043753
- PRC1 (protein regulator of cytokinesis 1): PMID 31043753
- CRABP2 (cellular retinoic acid binding protein 2): PMID 35442568
- LRRC46 (leucine rich repeat containing 46): PMID 31043753
- MKI67 (marker of proliferation Ki-67): PMID 21442130
- SACK1A (scaffolding CK1 anchoring protein A): PMID 34931434
- SOD2 (superoxide dismutase 2): PMID 16179351, 18594523
- EZH2 (enhancer of zeste 2 polycomb repressive complex 2 subunit): PMID 35442568
- IL6ST (interleukin 6 cytokine family signal transducer): PMID 11161848
- MET (MET proto-oncogene, receptor tyrosine kinase): PMID 20661229
- RAD51D (RAD51 paralog D): PMID 21822267
- CDH1 (cadherin 1): PMID 8075649
- MSLN (mesothelin): PMID 11751476
- ANXA3 (annexin A3): PMID 21435174
- SULF1 (sulfatase 1): PMID 17310998
- OPCML (opioid binding protein/cell adhesion molecule like): OMIM 167000
- PRKN (parkin RBR E3 ubiquitin protein ligase): OMIM 167000
- TP53 (tumor protein p53): PMID 30258081
- BCL9 (BCL9 transcription coactivator): PMID 22024689
- XIAP (X-linked inhibitor of apoptosis): PMID 21442130
- HOXD11 (homeobox D11): PMID 17303177
- MECOM (MDS1 and EVI1 complex locus): PMID 23770046
- CTSLP8 (cathepsin L pseudogene 8): PMID 34510316
- JMJD6 (jumonji domain containing 6, arginine demethylase and lysine hydroxylase): PMID 30619488
- EDNRA (endothelin receptor type A): PMID 25194819
- TYMS (thymidylate synthetase): PMID 21795601
- ITGA8 (integrin subunit alpha 8): PMID 17303177
- KDR (kinase insert domain receptor): PMID 35917945
- TP53BP1 (tumor protein p53 binding protein 1): PMID 30705370
- FASN (fatty acid synthase): PMID 21442130
- ERBB2 (erb-b2 receptor tyrosine kinase 2): PMID 10897039, 19896266
- RAD51C (RAD51 paralog C): PMID 20400964
- CDKN1B (cyclin dependent kinase inhibitor 1B): PMID 16391232
- WNT7A (Wnt family member 7A): PMID 25174399
- MAPK3 (mitogen-activated protein kinase 3): PMID 16211241
- BRCA2 (BRCA2 DNA repair associated): PMID 17688236
- AKT1 (AKT serine/threonine kinase 1): PMID 16211241, 21266360
- HAUS6 (HAUS augmin like complex subunit 6): PMID 31043753
- MSH2 (mutS homolog 2): PMID 19032668
- HOXB9 (homeobox B9): PMID 27182052

Therapeutic target genes (16):
- AREG (amphiregulin): PMID 15313392
- ATF3 (activating transcription factor 3): PMID 15674352
- BIRC5 (baculoviral IAP repeat containing 5): PMID 15970709, 16202317, 16211241, 18567002
- CAV1 (caveolin 1): PMID 15674352
- DESI2 (desumoylating isopeptidase 2): PMID 21667029
- DLC1 (DLC1 Rho GTPase activating protein): PMID 15674352
- DOK1 (docking protein 1): PMID 21856257
- EREG (epiregulin): PMID 15313392
- FOLR1 (folate receptor alpha): PMID 17466904
- GADD45A (growth arrest and DNA damage inducible alpha): PMID 17474084
- MUC16 (mucin 16, cell surface associated): PMID 11706781
- NECTIN2 (nectin cell adhesion molecule 2): PMID 23758976
- NME2 (NME/NM23 nucleoside diphosphate kinase 2): PMID 15674352
- RBL2 (RB transcriptional corepressor like 2): PMID 16936753
- SLC5A5 (solute carrier family 5 member 5): PMID 12489024
- TNFSF10 (TNF superfamily member 10): PMID 21616060
